Organism: Caenorhabditis elegans
Source: WormBase anatomy annotations

Genes expressed here (6):
- hlh-1 (Myoblast determination protein 1 homolog): WBPaper00040986; WBPaper00001358; WBPaper00031983
- vab-7 (Homeobox protein vab-7): WBPaper00002462; WBPaper00040986
- hnd-1 (Hand transcription factor 1): WBPaper00040986 | uncertain, WBPaper00006002
- hlh-2 (Helix-loop-helix protein hlh-2): WBPaper00002826
- hcp-3 (Histone H3-like centromeric protein hcp-3): uncertain, WBPaper00005281
- pal-1 (Homeobox protein pal-1): WBPaper00040986; WBPaper00004499

Genes expressed here: WBPaper00040986 (34):
- aptf-4 (Transcription factor aptf-4)
- attf-2 (AT hook Transcription Factor family)
- B0310.2 (C2H2-type domain-containing protein;Putative zinc finger protein B0310.2)
- C25D7.10 (TPT domain-containing protein)
- ceh-21 (Homeobox protein ceh-21)
- cwn-1 (Protein Wnt-1)
- die-1 (C2H2-type domain-containing protein)
- eef-1A.1 (Elongation factor 1-alpha)
- egl-27 (Egg-laying defective protein 27;GATA-type domain-containing protein)
- eor-1 (C2H2-type domain-containing protein;Zinc finger protein)
- F16B12.6 (DUF7747 domain-containing protein)
- his-72 (Histone H3.3 type 2)
- hmg-1.2 (High mobility group protein 1.2)
- isw-1 (Chromatin-remodeling complex ATPase chain isw-1)
- lin-13 (Zinc finger protein lin-13)
- lir-2 (C2H2-type domain-containing protein)
- lsy-27 (Zinc finger protein lsy-27)
- mep-1 (MOG interacting and ectopic P-granules protein 1)
- mml-1 (BHLH domain-containing protein;Protein WBSCR14 homolog)
- moe-3 (CCCH-type zinc finger protein moe-3)
- myrf-2 (Myelin regulatory factor homolog 2, N-terminal)
- pbrm-1 (Bromo domain-containing protein;HMG box domain-containing protein)
- pha-4 (Defective pharyngeal development protein 4)
- saeg-2 (Suppressor of activated egl-4 protein 2)
- sdc-2 (Sex determination and dosage compensation protein sdc-2)
- sdz-28 (BTB domain-containing protein)
- skr-8 (Skp1-related protein)
- sma-9 (Transcription factor sma-9)
- swsn-7 (ARID domain-containing protein;SWI/SNF chromatin remodeling complex subunit swsn-7)
- T22C8.3 (C2H2-type domain-containing protein)
- tbx-11 (Putative T-box protein 11)
- tbx-8 (T-box transcription factor tbx-8)
- tbx-9 (T-box transcription factor tbx-9)
- ZK185.1 (C2H2-type domain-containing protein;Coiled-coil domain-containing protein 52)

Structure: Capp
embryonic cell
Identifier: WBbt:0006098
Parent terms: is a embryonic cell
